Factor: Nfe2 (nuclear factor, erythroid derived 2)
Species: Mus musculus
Database: ChIP-Atlas target genes
Method: ChIP-seq peaks within 1 kb of the transcription start site, averaged over public experiments; at most 1,000 genes are listed

Genes ranked by mean peak score (999):
Ftl1, Txnrd1, Nqo1, Snrpc, Lrp8, Prdx1, Tbcel, Nol11, Txn1, Cd276, Asmt, Bbln, Pla2g6, Psmd5, Abcf3, Ubc, Pnpla8, Numbl, Rasal1, Mtpap, Ufl1, Spta1, Bcl2l11, Atf1, Dok3,
Cmklr1, Plekhh3, Bach1, Cltc, Blmh, Abcb6, Cox20, Taldo1, Kctd11, Slc3a2, Psmc5, Ftsj3, Pf4, Gabarapl1, Adnp2, Aldh9a1, Rad23a, Srxn1, Sqstm1, Mrc1, Smim3, Arrb2, Arl14, Serpinb9, Plec,
Ubb, H3c6, Atrnl1, Haspin, Hacd4, Ptges3, Mmp9, Washc2, Oasl1, Zfp963, Samd11, Tmt1a, Ksr1, Stk40, Zmynd8, Pkd1, Gstp1, Slc16a6, Arsg, Ikbkg, Zwint, Ilf3, Nf2, Metrnl, Cxcl10,
Atf6b, St7, Aspscr1, Eif3d, Emc9, Armc5, Zfp696, Sesn3, Oser1, Ino80, Impact, Zfp869, Tnrc18, Park7, Zbtb6, Gclm, Katnal1, Oxr1, Tmem209, Ssmem1, Rheb, Nt5dc2, Aldoa, Nars1, Loxl3,
Dok1, Dpf2, Fdps, Ly96, Tubb4b, Wdr62, Sgo1, Tmx2, Med19, Zbtb37, Ptcd3, Polr1a, Tef, Unkl, Scrt1, Atg2b, Anxa7, Btbd19, Fbxo30, Smarcc1, Treml4, Kmt2d, Mad1l1, Ak1, Chpf2,
Dnajb9, Spg11, Sec61b, Alg2, Lrrfip2, Lrrfip1, Hbb-bs, Hbb-b1, Rpl22l1, H6pd, Clk1, Brd2, Pgrmc2, Pcyox1l, Tomt, Lamtor1, Commd1, Zfp790, Zfp566, Napa, Ypel5, Cdc42ep3, Tnp2, Scml4, Mfsd1,
Rit1, Ei24, Gstm4, Amdhd2, Cox16, Sspn, Ddx5, Cep95, Smg5, Psma1, Zfp407, Nupr1, Tnpo2, Layn, Slc22a4, Rtn3, Gapdh, Nrdc, Arhgdib, Agfg1, Lamp1, Slc38a7, Zer1, Igf1, Pir,
Pip4p1, Aip, Ptdss1, Mterf3, Txnl1, Fmn1, Zfp267, Poc1b, Zcwpw1, Mepce, Srsf2, Mfsd11, Exoc4, Phf5a, Aco2, Ryr1, Mpp4, Stard10, Zrsr2-ps1, Gtf2a1, Canx, Pbk, G3bp1, Ibtk, Vps29,
Rad9b, Ap1g1, Usp10, Psmd7, Clcn3, Twf2, Grb10, Crlf3, Tomm20, Rps29, Gsta4, Gm867, Efhd2, Atp6v0b, Leng8, H2-T22, Gm6034, BC005537, Fosl1, Pxmp4, Hvcn1, Oaf, Fam219a, Dnai1, Lsp1,
Mafg, Trpm2, Htatip2, Pld2, 2300009A05Rik, Cdk14, Stmn1, Usp14, Nfe2l2, Arhgap12, Cd1d1, Gm14325, Srp19, Arhgef4, Spp1, Slc20a1, Lztfl1, Bdh2, Cenpu, Fbp2, Txlnb, Morc2a, Zfp652, Psme3, Zfp143,
Ubxn4, Slc15a3, Tex26, Cmas, Rtn4rl2, Cnot2, Zswim1, Mthfr, Clcn6, Taf7, Sord, Psmd1, Eva1b, Ube2b, Gsr, Tial1, Ankrd55, Med28, Commd8, Vps33a, Zfand5, Sesn1, Retreg1, Palm, Eif4e,
Evi5, Tnpo1, Alkbh5, Tuba1c, Acyp2, Slc39a13, Aox1, Tubb5, Egln2, Tubb2a, Magi2, Sema4a, Nanp, Vmn1r33, Cst7, Zfp560, Prr7, Sema4d, Ogfod2, Fbxo40, Tbk1, Fbxo7, Rnf113a2, Atp1b1, Dvl2,
Pcbp1, Pik3cd, Epdr1, Kbtbd7, Arhgef19, Gon4l, Dux, Yju2b, Nup188, Dolk, Cpxm1, Fgl2, Ctsd, Ank2, Kcnc3, Dyrk1b, Rab5if, Zmym6, Lamtor4, Rad9a, Prr5l, Pepd, Etfrf1, C87436, Shcbp1l,
Rfesd, Trmo, Csdc2, Ube2v1, Ankle1, Smo, Atxn3, Akap8l, Psma2, Mrpl32, Cep120, Ddx3x, Retreg2, Med13, Cnppd1, Vmn1r39, Snx2, Acadl, Armc9, Cox18, Rtel1, Pak1ip1, Rab3gap2, Trim35, Slc7a9,
Tasp1, Tedc2, Ltb4r1, Vcp, Ttc41, Zfp870, Tank, Oxsm, C1qc, Metap2, Dhrs7, Crem, Rab40c, Zbtb5, Srgn, Il15ra, Cetn4, Bbs12, Slc43a2, Lacc1, Ip6k1, Ccdc122, Nrp, Eif5a, Cd28,
Nkrf, Nudt12, Tbxas1, Acss2, Nploc4, Pigs, Cdk19, Npcd, Cbx6, Mcoln1, Rtca, Cdca2, Tex19.1, Cuta, Ptafr, Nagk, Hmgcl, Rhag, Kmt5a, Fam110a, Cxcl5, Plscr3, Mmadhc, Ctdsp1, Flot1,
Dgat2l6, Gsk3b, Rhod, Nek9, Nphp4, Erbin, Klrb1c, Dctn4, Asb1, Hnrnph2, Gla, Gadd45a, Commd9, Hdlbp, Rreb1, Psma6, Tgif1, Mapre1, Serinc3, Rpusd4, Sir2l1, Mllt11, Cdc42se1, Otulinl, Kmo,
Ddx17, Serpinb6d, Nup50, Nuf2, Mtln, Lpin3, Hsp90ab1, Zswim4, Pmf1, AW549877, Adissp, Tmem256, Nlgn2, Rbbp7, Ifi204, Baz2a, Psma3, Plekhg2, Cc2d1b, Ctla2a, Midn, Zbtb40, Kcnrg, Thrap3, Parp16,
Kdm6a, Slc39a4, Cd151, Sytl1, Smug1, Ppig, Fam107b, Utp4, Derpc, Chtf8, F2rl2, Rmc1, Lhx6, S100a3, Mapk8ip2, Dazap2, Psmb3, Mapre2, Tmem175, Gak, Ulk2, Sod1, Nufip2, Skp1, Cela1,
H3c13, H2bc18, Ciao2a, Plekhg1, Atp6v0a1, Plac8, Pafah1b1, Npas4, Ppm1f, Zfp91, Lpxn, Trim16, Neurl2, Ctsa, Ubap1, Gpat4, Tex19.2, Cyp2s1, Blcap, Crebzf, Slc25a40, Osgep, Dbf4, Apex1, Psmb6,
Zfp456, Naaa, Zfpl1, Ncoa4, Cdca5, Fes, Eml4, Wbp2, Piwil4, Renbp, Agrp, Aldh3a2, Srrm1, Eloc, Cd164, Dis3l, Pstpip1, Slirp, Ndel1, Cdk4, Alkbh1, Marchf8, Atp5po, Slc36a1, Pole3,
4933430I17Rik, Polr2c, Tpp2, Slc2a5, Aqp11, Zfat, Hsp90b1, Rnf123, Mst1, Hapstr1, Pold2, Nr1d1, Aff1, Rsad1, Rasgrp3, BC049762, Arsj, Parp6, Tiparp, Shisal1, Hif3a, Cd46, Dnai7, Tpt1, Lrrc31,
Herpud2, Tax1bp1, Lratd1, Gm32856, Xrra1, Ubr4, Spcs2, Or6c8b, Fos, Flywch1, Vps11, Ctdp1, Eif4g2, Pde4b, Nop2, Phf21b, Mien1, Txndc17, Prune1, Mindy1, 4933427D14Rik, Sde2, Copb2, Steep1, Ccser2,
Ankrd12, Slc4a1, Spata21, Gpat3, Or13p3, Hnrnpm, Srrm2, Traf3ip3, Lims1, Kcnab2, Rnf168, Gpr137, Bad, Ubn1, Glyr1, Or8c9, Ssr3, Sox10, Sgk3, Alkbh7, Grhl3, Ghitm, Tifa, Glrp1, Hspa4,
Rubcn, Rhobtb1, H2-T10, Gck, Fcf1, Dnaja1, Arel1, A930033H14Rik, Rdm1, Ap1m1, Xpot, Tlk2, Dcp1a, Rwdd1, Pcp4, Osbp, Adgrg5, Zfp324, Sufu, Hnrnpa2b1, Cbx3, Blvra, Ttk, Ldb3, Kdm4c,
Slc16a10, Acp7, Pde1a, Dipk1b, Tdg, Zfp1, Sntb2, Zfyve26, Rad51b, Cyp2b23, Apoa2, Wipi1, P2ry12, Mtdh, Atp2a2, Slc7a11, Gsta1, Spata31e2, Tuba4a, Psmd12, Npm2, Birc6, Dmtn, Aars1, Timm13,
Sfi1, Mgat4c, Dnajb2, Actn3, Pax9, Ube4a, Coro7, Sugp2, Sae1, Nbas, Armc6, Trmt10a, Spryd4, Mttp, Lgals8, Or4c127, Cdk12, Gtf2h2, Ctla2b, Snx1, Slc25a51, Emid1, Faf1, Ubxn1, Srsf3,
Rab21, Snd1, Pus10, Prkcsh, Etv3, Odad3, Plaa, Cdh5, Fbxo5, Xndc1, Rnf121, Itfg2, Hnrnpl, Rangap1, Mdc1, M6pr, Depp1, Hagh, Fahd1, Abl1, Cfdp1, Il1r2, Tinf2, Selenop, Nolc1,
Dock2, Il6, Slc25a42, Mpp7, Larp1b, Timm10, Ssbp1, Spry4, Huwe1, Zfp292, Mdn1, Spi1, Dhx35, Ppp1r14b, Ccnyl1, Ang2, Tmc6, Wdr41, Rock2, Vdac1, Rbm28, Ppp1r10, Lin52, Fgd4, Aldh6a1,
Trim37, Sirt6, Ankrd24, Adrm1, Tspyl1, Syt2, Eef2, Dnpep, Dnajc8, Atp5if1, Zfp362, Fcgr1, Pagr1a, Esd, Or6c8, Ift57, Clp1, Nfat5, Atg16l2, Wbp1l, Tbc1d16, Ccdc40, Vangl1, Gtf2f1, Ccar1,
Capn10, Tmem37, Or4c126, Kctd9, Gas2l3, Dner, Zfp146, Kif1a, Csrp1, Lyset, Rbm15, Moap1, Asb6, Rhog, Mrnip, Dipk2a, Actn1, 1700066M21Rik, Mtmr7, Sertad2, Ddhd1, Chst12, Trafd1, Zfp207, Kdm3a,
Rassf1, Arhgef3, Zc3h11a, Zbed6, Tmem86b, Hmg20b, Eif4g1, Capn8, Tmem140, Gsta13, Agrn, Pcca, Zfp429, Smdt1, Eloa, Hnrnph1, Cyth1, Zfp874b, Vps4a, Gls2, Ep300, Tmem147, Atpaf1, Ubap2, Ptbp1,
Or8b3b, Hspb3, Resf1, Mlkl, Zfp169, Snx8, Slc39a10, Slc38a9, Prpf3, Pias4, Serf2, Gm33989, Cad, Rom1, Rnpep, Eml3, Tbc1d13, Prkdc, Mcm4, Tsr1, Tapbp, Sgsm2, Stx4a, Rtp4, Zbtb7b,
Xpa, Trappc6a, Gm14326, Bloc1s3, Epc2, Ranbp2, Mllt3, Txnl4a, Rpl15, Pdzph1, Nkiras1, Mybpc1, Lta4h, Naa12, Csnk1g3, Zfp52, Urm1, Smarcd2, Rps28, Ndufa7, Hspb7, Clk4, Trim12c, Mzb1, Cep164,
Srd5a1, Rsl24d1, Psmc2, Nsun2, Dpy19l3, Card19, Snx10, Scamp3, Ptpro, Garnl3, Bola1, Ints6, Zfp574, Ptp4a1, Klc1, Tpr, Rex1bd, Odr4, Hscb, G3bp2, Fanci, Chek2, Tpd52l2, Shc1, Rsad2,
Dnajc12, Lgr4, Ammecr1l, Adgre1, Slc34a3, Serinc1, Kcnh3, Tsen34, Psat1, Pcx, Mydgf, Mboat7, Chlsn, Pdcd11, Atp5mk, Adam10, Tsacc, Tex2, Slc33a1, Megf9, Klhl3, Hps5, Gtf2h1, Gm13290, Gm13289,
Gm13285, Cct3, Smim7, Scrn3, Ptch1, Cirsr, Bax, Spata13, Phgdh, Etv5, Atp6v0d1, Rhbdd3, Irf2bp1, Ewsr1, Sltm, Hoxa9, Gm13288, Sec24d, Or5af2, Capn3, 4833420G17Rik, Atosa, Cdc50a, Ndufa5, Asb15,
Proser3, Hspb6, Trim65, Slc46a3, Sfxn5, Lamc1, Fdxacb1, Cstf1, Aurka, Adgre5, Cfap68, Rad50, Ice1, Edem3, Clcn7, Tnrc6a, Tmc7, Rxra, Or52b3, Capn15, Zfp729b, Xrcc5, Spa17, Siae, Phldb3,
Nt5dc3, Vmp1, Ptrh2, Mtrex, Dhx29, Zfp952, Prpf39, Stx6, Or4c52, Rab6a, Mtmr4, Akap10, 2310057M21Rik, Irf2, Fxyd7, Cenph, Stt3a, Kif5b, Edrf1, Xk, Tmem126b, Tlr4, Fam168a, Zfp871, Wdfy3,
Inip, Hacd3, Atf6, Tbc1d15, Glo1, Cry2, Cnpy2, Pkm, Idh2, Coa7, Aldh3b3, Gm12258, Txlng, Keap1, Immt, Gab2, Bin1, Irgm1, Trappc2b, Zfp825, Pomp, Exosc3, Cipc, U2surp
